# pancreatic cancer cell line

Organism: Homo sapiens
Source: TISSUES (Jensen lab), knowledge channel; confidence from 1 to 5
Aspect: BrendaTissueOBO

Genes annotated directly: confidence 4, UniProtKB-RC (38):
HBS1L CSF1 J3QL51_HUMAN ADAM8 NELFA MUC1 CCKBR RXFP4 TMPRSS4 RAB6A COQ2 CTNNAL1 CINP GOLGA3 IGF2BP3 MSX1 ECH1 KRAS OAS3 PPY MSLN MUC4 RPL17 EEF1G RIPK2
SPINT2 MUC17 FOXM1 ABCA10 ENTPD4 CBLC GSTO2 CCDC167 HNRNPL NUP107 CRELD2 ASPH VIP

Identifier: BTO:0000794
Parent terms: is a pancreatic cell line
Child terms with annotated genes: pancreatic adenocarcinoma cell line (4)
